Gene list: early endosome (GO:0005769)
Species: Caenorhabditis elegans
Database: WormEnrichr library GO Cellular Component AutoRIF Predicted zscore
Set type: genes predicted for the term from their co-expression with genes already linked to it

Genes (200):
dep-1, frm-3, K05F1.6, klc-2, magi-1, ctbp-1, Y54G2A.26, nhr-138, sul-2, ckk-1, sma-9, cab-1, unc-2, tom-1, pde-1, F25F8.1, bam-2, rpy-1, F28C1.3, bug-1, mapk-15, cfi-1, nlp-8, tba-5, rgs-6,
aex-3, Y64G10A.7, nca-2, cdka-1, dgk-3, nhl-3, cal-4, ubc-17, ptl-1, cmk-1, nep-26, jnk-1, nhr-6, cla-1, marc-5, T28D6.5, Y73F8A.5, abts-3, snt-3, inx-1, unc-9, rig-3, unc-18, frm-8, F54E4.3,
mig-39, mfsd-6, nrsn-1, unc-44, cpna-5, nrx-1, ZK265.7, nep-11, camt-1, rhgf-1, rgs-1, che-3, rbf-1, unc-10, unc-41, unc-43, egl-2, unc-103, lin-59, trp-2, prhg-1, lgc-39, pll-1, plc-1, cest-19,
egl-19, daf-19, syg-1, unc-79, zfh-2, pkc-1, F19C6.3, gpa-7, F54G2.1, che-12, kcnl-1, syd-1, daf-5, glb-25, tpa-1, ckr-2, H10E21.5, pdfr-1, ccb-1, nep-21, C26D10.6, K09F5.6, F26F12.3, dop-5, B0198.3,
K02A6.3, F10E7.9, madd-4, F32B5.7, pde-3, acy-2, clp-4, unc-104, gid-2, gpcp-1, nhr-1, C29H12.6, exp-2, dgk-1, nhr-4, arcp-1, glc-3, hif-1, ptp-3, ndrr-2, unc-108, ZC581.9, unc-14, gar-2, unc-13,
twk-2, wdfy-3, kvs-3, C03H5.6, sipa-1, unc-73, tbc-8, VM106R.1, ZC443.3, nhr-40, nssp-70, cha-1, unc-16, zfp-1, unc-1, exc-5, ZK287.1, F28E10.1, dmsr-8, rab-3, dkf-2, T28D6.4, tyra-3, sad-1, plx-2,
seb-3, qui-1, H01G02.3, rpm-1, unc-7, unc-36, tax-6, dgk-5, gbb-1, ida-1, rimb-1, egl-8, clh-2, mpz-1, lad-2, mgl-3, trk-1, unc-80, clip-1, olrn-1, hda-4, M03C11.1, egl-10, lgc-56, jip-1,
R04E5.8, fmil-1, unc-53, nlr-1, arrd-17, ilcr-1, slo-1, glb-24, pef-1, T12A7.2, dop-2, W05H12.1, max-1, M02E1.1, zag-1, amt-3, Y43F8C.3, ptp-1, grk-1, ncx-4, dyn-1, miz-1, DH11.5, F20D6.8, pitp-1
